microRNA set: exogenous lipid antigen binding (GO:0030884)
Species: Mus musculus
Database: miEAA, GO Annotations indirect mature

microRNAs (7):
mmu-miR-3100-3p, mmu-miR-377-3p, mmu-miR-466d-5p, mmu-miR-466i-5p, mmu-miR-466k, mmu-miR-466l-5p, mmu-miR-542-3p
